# ZNF768 (zinc finger protein 768)

Organism: Homo sapiens
Source: ChEA3, GTEx co-expression library
Content: the 300 genes whose expression follows the factor's most closely across GTEx samples

Co-expressed genes (300):
COQ9 ALKBH5 POPDC1-AS1 THAP4 MAST2 SIRT4 MRPL38 TIMM44 ASB2 COA8 DVL1 POPDC1 MRPL34 SLC2A4 FMC1 COX10 PRADC1 UBAC1 SETD3 NDUFB10 MCRIP2 HIF1AN GNPAT NDUFV3 EPM2A
MAF1 PTGES3L TRPT1 EMC6 DCAF6 MACROD1 ST3GAL3 PROB1 TRIM54 C19orf47 LRRC47 CHCHD4 MTLN PLCD4 FXR2 NDUFB9 MRPS24 ATP5F1D PLPP7 ZC3HC1 UQCRC1 PACSIN3 FXR1 UQCC1 TMEM143
RPP25L CAND2 MRPS9 OBSCN C22orf39 UBE2D4 POPDC3 NIPSNAP2 RPAP1 SH3BGR ZNF106 UQCRFS1 KEAP1 RPP14 ANO5 PFKM NAA30 ENO3 NDUFS7 SYPL2 MTNAP1 ECSIT COQ7 COPS5 RPL3L
ENDOG NFE2L1 MTFR1L ESRRA RAD23A DUSP13B OGDH CCDC127 PDHX KAT14 ART3 POLDIP2 ASB10 DNAJB6 HIGD2A TRDN ARIH2 MRPS17 TMEM201 CYC1 CFL2 IDH2 KBTBD12 CSDE1 MDH2
ILRUN DUSP3 HSPB8 FAF1 FAM222B VDAC3 CAV3 PERM1 GBX1 ANKRD9 PYGM AK1 SVIL CFAP61 ADSS1 ALPK3 SGCA MYPN MRPS7 SMYD1 PHYH ZNF784 DNAJA3 PRKAA2 GTF3C6
COQ8A ZNF511 CKM FUNDC2 UQCR10 MYOM1 LRRC20 ECI1 ANAPC11 SPAG7 KCNJ11 MAFA MRPS15 SEMA6C SLC25A12 PPP2R3B CHCHD3 MTRES1 NDUFA6 GOT2 MFN2 COX5A TAF12-DT PGM1 RPUSD3
MYO18B LRRC2 NDUFV2 SRL MYOM3 RAPSN USP2 MAPDA KPNA4 CEP85 REPIN1 PDLIM3 TTC4 MRPL36 JSRP1 FAM234A RP9 RGS9BP AIMP2 CHCHD10 SMIM20 FITM1 UBL4A UBE3B ASB12
CMYA5 ZNF32 ASB8 TIMM21 TMEM38A AGL GID4 TADA2B COX6A2 CUL4A UNC45B PSMD4 COX7A1 KTN1 JPH2 FHL3 ACTN2 MAP3K20 SAMM50 LBX1 SGTA MB MICOS13 KPNA3 PRKAR2A
TNNC1 HSF2 LIAS IPO13 MRPS18B HJV FEM1A MRPL2 HADHA PDE4DIP NDUFV1 ASB11 USP19 KCNA7 NDUFB7 SLC29A2 PHKG1 SOX9-AS1 PPID DNAJC21 LMOD3 FASTKD4 EYA4 PPP1R3A APOBEC2
HAX1 RNF123 TACC2 UQCR11 SLC25A11 RPTOR MRM3 LRRC39 RBM24 NDUFAF6 HADHB FAM91A1 MAPK12 LRRC66 C15orf61 NDUFS6 TIMMDC1 THAP9 FYCO1 UTP11 IMMT KIF1C PRKAB2 FILIP1 NDUFC1
TOB1-AS1 OPTN MYOZ1 COQ5 NT5C1A METTL22 PRKRA RNFT1-DT ATG9A SRPK3 PCBD2 FSD2 SYNC ZNF181 MRPL51 STAC3 SYNJ2BP DMAC1 ECH1 STK25 TACO1 NRAP THAP11 SMIM26 ZYG11B
CAP2 MRPL15 CAVIN4 CACNG6 PHKA1 MUL1 ATP5PF ACO2 GMPR TMOD4 WWP1 MRPL43 USP13 NDUFS3 UQCRC2 NDUFA8 CASQ1 NDUFA7 TRIM72 LRRC14B E2F6 CIPC TCAP UBFD1 DPF3
